Organism: Homo sapiens
Source: miEAA, miRTarBase mature

microRNAs (15):
- hsa-miR-6792-5p
- hsa-miR-96-5p
- hsa-miR-6880-5p
- hsa-miR-6134
- hsa-miR-1827
- hsa-miR-5192
- hsa-miR-4644
- hsa-miR-4722-5p
- hsa-miR-4306
- hsa-miR-6851-5p
- hsa-miR-7-5p
- hsa-let-7e-5p
- hsa-miR-2467-3p
- hsa-miR-185-5p
- hsa-miR-3689d

microRNA set: SUPT4H1
